regulation of T-helper 1 cell differentiation
Homo sapiens, Gene Ontology annotations

Any process that modulates the frequency, rate or extent of T-helper 1 cell differentiation.

Identifier: GO:0045625
Parent terms: is a regulation of immune effector process; is a regulation of T-helper 1 type immune response; is a regulation of T-helper cell differentiation
Regulates: regulates T-helper 1 cell differentiation
Child terms with annotated genes: negative regulation of T-helper 1 cell differentiation (3); positive regulation of T-helper 1 cell differentiation (4)
Aspect: biological process
Evidence codes: IBA biological aspect of ancestor; IDA direct assay

Genes annotated directly (1):
- IL27 (interleukin 27): involved in, IDA PMID:12734330; IBA

Further genes annotated to more specific terms (7):
ASCL2, SOCS5, CD80, CCL19, JAK3, ANXA1, TNFSF4
